Organism: Homo sapiens
Source: Harmonizome dataset DisGeNET Gene-Disease Associations
Set type: disease
Association: gene-disease associations curated from genetic association studies
Measurement: genetic association by data aggregation from genome-wide association and other genetic association studies

Genes (127):
- ABCB1 (ATP binding cassette subfamily B member 1)
- ABCC3 (ATP binding cassette subfamily C member 3)
- ACIN1 (apoptotic chromatin condensation inducer 1)
- AICDA (activation induced cytidine deaminase)
- AKT1 (AKT serine/threonine kinase 1)
- ALK (ALK receptor tyrosine kinase)
- AQP5 (aquaporin 5)
- AR (androgen receptor)
- ASPH (aspartate beta-hydroxylase)
- ATF2 (activating transcription factor 2)
- ATR (ATR checkpoint kinase)
- AURKB (aurora kinase B)
- BRAF (B-Raf proto-oncogene, serine/threonine kinase)
- CASP8 (caspase 8)
- CAV1 (caveolin 1)
- CCND1 (cyclin D1)
- CDKN2A (cyclin dependent kinase inhibitor 2A)
- CLDN18 (claudin 18)
- COL18A1 (collagen type XVIII alpha 1 chain)
- COL4A5 (collagen type IV alpha 5 chain)
- CYP19A1 (cytochrome P450 family 19 subfamily A member 1)
- CYP2A6 (cytochrome P450 family 2 subfamily A member 6)
- DCUN1D1 (defective in cullin neddylation 1 domain containing 1)
- DDR1 (discoidin domain receptor tyrosine kinase 1)
- DMP1 (dentin matrix acidic phosphoprotein 1)
- DNMT1 (DNA methyltransferase 1)
- DYRK2 (dual specificity tyrosine phosphorylation regulated kinase 2)
- EGFR (epidermal growth factor receptor)
- EIF4E (eukaryotic translation initiation factor 4E)
- EML4 (EMAP like 4)
- EMX2 (empty spiracles homeobox 2)
- EPHB2 (EPH receptor B2)
- ERBB2 (erb-b2 receptor tyrosine kinase 2)
- ERCC6 (ERCC excision repair 6, chromatin remodeling factor)
- FASLG (Fas ligand)
- FGFR1 (fibroblast growth factor receptor 1)
- FHIT (fragile histidine triad diadenosine triphosphatase)
- GABPA (GA binding protein transcription factor subunit alpha)
- GAST (gastrin)
- GHRH (growth hormone releasing hormone)
- GPX3 (glutathione peroxidase 3)
- GPX7 (glutathione peroxidase 7)
- GSTK1 (glutathione S-transferase kappa 1)
- GSTM2 (glutathione S-transferase mu 2)
- GSTM3 (glutathione S-transferase mu 3)
- GSTP1 (glutathione S-transferase pi 1)
- HGF (hepatocyte growth factor)
- HPGDS (hematopoietic prostaglandin D synthase)
- HSD11B1 (hydroxysteroid 11-beta dehydrogenase 1)
- HYAL2 (hyaluronidase 2)
- IFNB1 (interferon beta 1)
- IL31 (interleukin 31)
- IL33 (interleukin 33)
- IL6 (interleukin 6)
- IRF1 (interferon regulatory factor 1)
- ITGA3 (integrin subunit alpha 3)
- KIF5B (kinesin family member 5B)
- KRAS (KRas proto-oncogene, GTPase)
- KRT20 (keratin 20)
- LIPH (lipase H)
- LOX (lysyl oxidase)
- LOXL1 (lysyl oxidase like 1)
- LPA (lipoprotein(a))
- MAP3K8 (mitogen-activated protein kinase kinase kinase 8)
- MAPK1 (mitogen-activated protein kinase 1)
- MDH2 (malate dehydrogenase 2)
- MET (MET proto-oncogene, receptor tyrosine kinase)
- MGMT (O-6-methylguanine-DNA methyltransferase)
- MIA (MIA SH3 domain containing)
- MSI1 (musashi RNA binding protein 1)
- MSN (moesin)
- MST1R (macrophage stimulating 1 receptor)
- MTOR (mechanistic target of rapamycin kinase)
- MUC1 (mucin 1, cell surface associated)
- MUC17 (mucin 17, cell surface associated)
- MUC2 (mucin 2, oligomeric mucus/gel-forming)
- MUC3A (mucin 3A, cell surface associated)
- MUC3B (mucin 3B, cell surface associated)
- MUC4 (mucin 4, cell surface associated)
- MUC5AC (mucin 5AC, oligomeric mucus/gel-forming)
- MUC5B (mucin 5B, oligomeric mucus/gel-forming)
- MUC6 (mucin 6, oligomeric mucus/gel-forming (gene/pseudogene))
- NAPSA (napsin A aspartic peptidase)
- NCAM1 (neural cell adhesion molecule 1)
- NFE2L2 (NFE2 like bZIP transcription factor 2)
- NKX2-1 (NK2 homeobox 1)
- NOS1 (nitric oxide synthase 1)
- NOS2 (nitric oxide synthase 2)
- NRG1 (neuregulin 1)
- OCIAD2 (OCIA domain containing 2)
- OPRM1 (opioid receptor mu 1)
- PIK3CA (phosphatidylinositol-4,5-bisphosphate 3-kinase catalytic subunit alpha)
- POU5F1 (POU class 5 homeobox 1)
- PPP2R1B (protein phosphatase 2 scaffold subunit Abeta)
- PRKN (parkin RBR E3 ubiquitin protein ligase)
- PRKRA (protein activator of interferon induced protein kinase EIF2AK2)
- PTEN (phosphatase and tensin homolog)
- PTX3 (pentraxin 3)
- PVR (PVR cell adhesion molecule)
- RAD51 (RAD51 recombinase)
- RBBP6 (RB binding protein 6, ubiquitin ligase)
- RDX (radixin)
- S100A2 (S100 calcium binding protein A2)
- SAT1 (spermidine/spermine N1-acetyltransferase 1)
- SFTPA2 (surfactant protein A2)
- SFTPC (surfactant protein C)
- SIX3 (SIX homeobox 3)
- SLC26A1 (solute carrier family 26 member 1)
- SLC2A1 (solute carrier family 2 member 1)
- SLC2A10 (solute carrier family 2 member 10)
- SLC38A1 (solute carrier family 38 member 1)
- SLC67A1 (solute carrier family 67 member 1)
- SLC7A5 (solute carrier family 7 member 5)
- SLCO6A1 (solute carrier organic anion transporter family member 6A1)
- STK11 (serine/threonine kinase 11)
- TACSTD2 (tumor associated calcium signal transducer 2)
- TBC1D9 (TBC1 domain family member 9)
- TERT (telomerase reverse transcriptase)
- TGFBR2 (transforming growth factor beta receptor 2)
- TMBIM6 (transmembrane BAX inhibitor motif containing 6)
- TNF (tumor necrosis factor)
- TP53 (tumor protein p53)
- TP63 (tumor protein p63)
- TTF1 (transcription termination factor 1)
- VAV1 (vav guanine nucleotide exchange factor 1)
- VEGFA (vascular endothelial growth factor A)
- ZNF415 (zinc finger protein 415)

Set: Bronchioloalveolar Adenocarcinoma
Link: https://www.disgenet.org/browser/0/1/0/C0007120
